Organism: Homo sapiens
Source: Human Phenotype Ontology gene annotations

Genes with this phenotype in their diseases (1):
- KHK (ketohexokinase): Essential fructosuria (ORPHA:2056, obligate); essential fructosuria (OMIM:229800)

Further genes annotated to more specific terms (1):
ALDOB

Phenotype: Impairment of fructose metabolism
An impairment of a fructose metabolic process.
Identifier: HP:0011033
Parent terms: is a Abnormal metabolism
Child terms with annotated genes: Fructose intolerance (1)
